GO0031965 nuclear membrane
Homo sapiens, miEAA, miRWalk GO mature

microRNAs (176):
hsa-miR-1296-5p, hsa-miR-877-3p, hsa-miR-1301-3p, hsa-miR-625-5p, hsa-miR-339-5p, hsa-miR-1236-3p, hsa-miR-215-5p, hsa-miR-15b-5p, hsa-miR-141-3p, hsa-miR-122-5p, hsa-miR-92b-3p, hsa-miR-423-3p, hsa-miR-1229-3p, hsa-miR-302d-3p, hsa-miR-145-5p, hsa-miR-491-5p, hsa-miR-224-5p, hsa-miR-135a-5p, hsa-miR-26a-5p, hsa-let-7d-5p, hsa-miR-98-5p, hsa-miR-26b-5p, hsa-miR-31-5p, hsa-miR-200c-3p, hsa-miR-221-3p,
hsa-miR-562, hsa-miR-206, hsa-miR-125b-5p, hsa-miR-192-5p, hsa-miR-197-3p, hsa-let-7b-5p, hsa-miR-136-5p, hsa-miR-769-3p, hsa-miR-139-3p, hsa-miR-103a-3p, hsa-miR-429, hsa-miR-218-5p, hsa-miR-484, hsa-miR-378a-5p, hsa-miR-423-5p, hsa-miR-93-5p, hsa-miR-1180-3p, hsa-miR-92a-1-5p, hsa-miR-10a-5p, hsa-miR-143-3p, hsa-miR-196b-5p, hsa-miR-331-3p, hsa-miR-193b-3p, hsa-miR-320c, hsa-miR-28-3p,
hsa-miR-200b-3p, hsa-miR-542-5p, hsa-miR-769-5p, hsa-miR-196a-5p, hsa-miR-615-3p, hsa-miR-99b-3p, hsa-miR-503-5p, hsa-miR-34a-5p, hsa-miR-320b, hsa-miR-93-3p, hsa-mir-491, hsa-miR-342-3p, hsa-miR-296-3p, hsa-miR-222-3p, hsa-miR-30a-3p, hsa-miR-155-5p, hsa-miR-17-5p, hsa-miR-204-5p, hsa-miR-328-3p, hsa-miR-133a-3p, hsa-miR-7-5p, hsa-miR-335-5p, hsa-miR-142-3p, hsa-miR-30a-5p, hsa-miR-550a-3p,
hsa-miR-590-3p, hsa-miR-877-5p, hsa-miR-365a-3p, hsa-miR-301b-3p, hsa-miR-21-5p, hsa-miR-101-3p, hsa-miR-181b-5p, hsa-miR-29b-3p, hsa-miR-18a-5p, hsa-miR-146b-5p, hsa-miR-342-5p, hsa-miR-183-5p, hsa-miR-744-5p, hsa-miR-373-3p, hsa-miR-34c-5p, hsa-miR-20a-5p, hsa-miR-183-3p, hsa-miR-203a-3p, hsa-let-7g-5p, hsa-miR-1914-5p, hsa-miR-186-5p, hsa-miR-1224-5p, hsa-miR-210-3p, hsa-miR-30c-5p, hsa-miR-23b-3p,
hsa-miR-375-3p, hsa-miR-125a-3p, hsa-miR-133b, hsa-miR-941, hsa-let-7e-5p, hsa-miR-124-3p, hsa-miR-296-5p, hsa-miR-10b-5p, hsa-miR-1-3p, hsa-miR-301a-3p, hsa-miR-128-3p, hsa-miR-92a-3p, hsa-miR-22-3p, hsa-miR-377-3p, hsa-miR-182-5p, hsa-let-7c-5p, hsa-miR-146a-5p, hsa-miR-18a-3p, hsa-miR-455-3p, hsa-miR-181c-5p, hsa-let-7a-5p, hsa-miR-630, hsa-miR-451a, hsa-miR-449b-5p, hsa-miR-149-5p,
hsa-miR-330-3p, hsa-miR-106b-5p, hsa-miR-17-3p, hsa-miR-378a-3p, hsa-miR-766-3p, hsa-miR-15a-5p, hsa-miR-195-5p, hsa-miR-449a, hsa-miR-153-3p, hsa-miR-200a-3p, hsa-miR-320a-3p, hsa-miR-181d-5p, hsa-miR-16-5p, hsa-miR-27b-3p, hsa-miR-27a-3p, hsa-miR-181a-5p, hsa-miR-100-5p, hsa-miR-421, hsa-miR-148b-3p, hsa-miR-302a-3p, hsa-miR-25-3p, hsa-miR-374b-5p, hsa-miR-28-5p, hsa-miR-33a-5p, hsa-miR-3176,
hsa-miR-340-5p, hsa-miR-1260b, hsa-miR-9-5p, hsa-miR-96-5p, hsa-miR-24-3p, hsa-miR-652-3p, hsa-miR-29c-3p, hsa-miR-30d-5p, hsa-miR-199a-5p, hsa-miR-32-5p, hsa-miR-24-2-5p, hsa-miR-302b-3p, hsa-miR-106b-3p, hsa-miR-130b-3p, hsa-miR-34b-5p, hsa-miR-1226-3p, hsa-miR-23a-3p, hsa-miR-324-5p, hsa-miR-29a-3p, hsa-miR-324-3p, hsa-miR-125a-5p, hsa-miR-34b-3p, hsa-let-7f-5p, hsa-miR-19b-3p, hsa-miR-760,
hsa-miR-148a-3p
